# respiratory metabolism: increased rate (glucose)

Organism: Saccharomyces cerevisiae S288C
Source: Saccharomyces Genome Database phenotype annotations

Genes whose perturbation gives this phenotype (3):
- HXK2 (hexokinase 2): reduction of function, classical genetics PMID:6988675
- REG1 (protein phosphatase regulator REG1): reduction of function, classical genetics PMID:6988675
- GRR1 (SCF ubiquitin ligase complex subunit GRR1): reduction of function, classical genetics PMID:6988675

Parent terms: is a respiratory metabolism: increased rate
